lin-42 (PAS domain-containing protein;Period protein homolog lin-42)
Caenorhabditis elegans, TransmiR v3, literature

Repressed microRNAs (1):
- cel-let-7: PMID 24699545, 25032706
